Organism: Rattus norvegicus
Source: Gene Ontology annotations
Aspect: cellular component
Evidence codes: IDA direct assay; IEA electronic annotation; ISO sequence orthology

Genes annotated directly (3):
- Pdia3 (protein disulfide isomerase family A, member 3): part of, IDA PMID:9637924
- Tap1 (transporter 1, ATP binding cassette subfamily B member): part of, IDA PMID:11595746; IDA PMID:14622282; IDA PMID:17947644; ISO
- Tap2 (transporter 2, ATP binding cassette subfamily B member): part of, IDA PMID:11595746; IDA PMID:17947644; IEA; ISO

GO term: TAP complex
A heterodimer composed of the subunits TAP1 and TAP2 (transporter associated with antigen presentation). Functions in the transport of antigenic peptides from the cytosol to the lumen of the endoplasmic reticulum.
Identifier: GO:0042825
Synonyms: transporter associated with antigen presentation
Parent terms: is a membrane protein complex; is a endoplasmic reticulum protein-containing complex; part of MHC class I peptide loading complex
